# Ocular Rosacea

Organism: Homo sapiens
Source: Harmonizome dataset DisGeNET Gene-Disease Associations
Set type: disease
Association: gene-disease associations curated from genetic association studies
Measurement: genetic association by data aggregation from genome-wide association and other genetic association studies

Genes (12):
- AHSA1 (activator of HSP90 ATPase activity 1)
- RNF19A (ring finger protein 19A, RBR E3 ubiquitin protein ligase)
- MAPK1 (mitogen-activated protein kinase 1)
- DEFB4A (defensin beta 4A)
- GRAP2 (GRB2 related adaptor protein 2)
- POLDIP2 (DNA polymerase delta interacting protein 2)
- DEFB4B (defensin beta 4B)
- AIMP2 (aminoacyl tRNA synthetase complex interacting multifunctional protein 2)
- MAPK14 (mitogen-activated protein kinase 14)
- CAMP (cathelicidin antimicrobial peptide)
- CRK (CRK proto-oncogene, adaptor protein)
- MMP9 (matrix metallopeptidase 9)

Link: https://www.disgenet.org/browser/0/1/0/C0406486
